pyramidal neuron differentiation (GO:0021859)
Mus musculus, miEAA, GO Annotations indirect mature

microRNAs (19):
- mmu-miR-1194
- mmu-miR-127-3p
- mmu-miR-1903
- mmu-miR-1933-3p
- mmu-miR-205-5p
- mmu-miR-26a-5p
- mmu-miR-297a-5p
- mmu-miR-297b-5p
- mmu-miR-297c-5p
- mmu-miR-3084-3p
- mmu-miR-34a-5p
- mmu-miR-34b-5p
- mmu-miR-34c-5p
- mmu-miR-466d-5p
- mmu-miR-466i-5p
- mmu-miR-466k
- mmu-miR-466l-5p
- mmu-miR-712-5p
- mmu-miR-9-5p
